Organism: Candida albicans SC5314
Source: Gene Ontology annotations
Aspect: molecular function
Evidence codes: IBA biological aspect of ancestor; IDA direct assay; IEA electronic annotation

Genes annotated directly (3):
- CAALFM_C111960CA (uncharacterized protein): enables, IEA; IBA
- CAALFM_C500280CA (ribonuclease): enables, IEA; IBA
- DOM34: enables, IDA PMID:27768707

Genes annotated directly: enables, IBA (12):
AGO1, CAALFM_C113770CA, CAALFM_C206230WA, CAALFM_C406840WA, CAALFM_C504260WA, CAALFM_CR09330CA, HBR3, IRE1, RBT7, RCL1, RNY11, ZCF27

Further genes annotated to more specific terms (21):
- CAALFM_C602880WA (uncharacterized protein)
- CAALFM_C603260WA (RNA-DNA hybrid ribonuclease)
- CAALFM_C300300WA (uncharacterized protein)
- CDL1 (Cdl1p)
- SEN15 (Sen15p)
- DCR1 (ribonuclease III)
- RNH1 (Rnh1p)
- CAALFM_C112610WA (mitochondrial 54S ribosomal protein mL57)
- RPR1 (ncRNA)
- VHR1
- CAALFM_C302750WA (uncharacterized protein)
- CAALFM_C300420WA (tRNase Z)
- POP3 (Pop3p)
- KEM1 (chromatin-binding exonuclease)
- CAALFM_C400740WA (ribonuclease P/MRP protein subunit)
- CAALFM_C112480WA (uncharacterized protein)
- RNH35 (ribonuclease H2 catalytic subunit)
- MRPL3 (mitochondrial 54S ribosomal protein mL44)
- SEN2
- DBR1 (RNA lariat debranching enzyme)
- CAALFM_C205670CA

GO term: RNA endonuclease activity
Catalysis of the cleavage of ester linkages within ribonucleic acid by creating internal breaks.
Identifier: GO:0004521
Synonyms: endoribonuclease activity
Parent terms: is a endonuclease activity; is a RNA nuclease activity
Child terms with annotated genes: ribonuclease MRP activity (3); tRNA-intron lyase activity (3); RNA endonuclease activity producing 5'-phosphomonoesters, hydrolytic mechanism (19); ribonuclease T2 activity (3)
